Kinase: WEE1 (WEE1 G2 checkpoint kinase)
Species: Homo sapiens
Database: KEA3, Cheng.PPI library
Content: binding partners compiled by Cheng and colleagues

Interacting proteins (26):
- YWHAB (tyrosine 3-monooxygenase/tryptophan 5-monooxygenase activation protein beta)
- ARRB2 (arrestin beta 2)
- CRK (CRK proto-oncogene, adaptor protein)
- SFN (stratifin)
- BRD8 (bromodomain containing 8)
- YWHAG (tyrosine 3-monooxygenase/tryptophan 5-monooxygenase activation protein gamma)
- CSNK2B (casein kinase 2 beta)
- SKP2 (S-phase kinase associated protein 2)
- MUS81 (MUS81 structure-specific endonuclease subunit)
- BRSK2 (BR serine/threonine kinase 2)
- CDK1 (cyclin dependent kinase 1)
- CASP3 (caspase 3)
- CDK2 (cyclin dependent kinase 2)
- BRSK1 (BR serine/threonine kinase 1)
- NEDD4 (NEDD4 E3 ubiquitin protein ligase)
- FBXW11 (F-box and WD repeat domain containing 11)
- CSNK2A1 (casein kinase 2 alpha 1)
- CDCA3 (cell division cycle associated 3)
- BTRC (beta-transducin repeat containing E3 ubiquitin protein ligase)
- PIN1 (peptidylprolyl cis/trans isomerase, NIMA-interacting 1)
- PLK1 (polo like kinase 1)
- SMURF1 (SMAD specific E3 ubiquitin protein ligase 1)
- YWHAZ (tyrosine 3-monooxygenase/tryptophan 5-monooxygenase activation protein zeta)
- NEK6 (NIMA related kinase 6)
- SMAD3 (SMAD family member 3)
- YWHAQ (tyrosine 3-monooxygenase/tryptophan 5-monooxygenase activation protein theta)
